# Exogenous lipoid pneumonia

Organism: Homo sapiens
Source: Enrichr library Rare Diseases AutoRIF Gene Lists
Set type: genes associated with a disease
Resource: https://amp.pharm.mssm.edu/geneshot/

Genes (283):
ABCA1, ABCA3, ABCG1, ACADS, ACE, ADA, ADM, AHR, AHRR, AIP, ALG1, ALG3, ALOX5, ALOX5AP, ANG, APC, APOA1, APOB, APOE, ARC, ASAH1, ATG7, ATP8B1, BAD, BAX,
BCHE, BCR, BLM, BOLL, BORA, C2, C4B, C4BPB, C6, CA2, CAD, CARS1, CASP1, CASP3, CASP8, CAST, CAV1, CAVIN4, CCL11, CCL2, CCL3, CCL4, CCR2, CCR3, CCS,
CD14, CD1B, CD1D, CD36, CD4, CD40, CD44, CD55, CD59, CD74, CD80, CD81, CD86, CD9, CFP, CFTR, CIC, CMKLR1, COQ9, CRP, CSK, CST9, CTRL, CTSG, CXCL1,
CXCL2, CXCL3, CXCL6, CXCL8, CXCR2, CXCR3, CXCR5, CYBB, CYP1A1, CYP1B1, CYP24A1, CYP27A1, CYP2E1, DDT, DHFR, DLST, DTNB, DUSP1, EBP, ECD, EED, EGFR, EPCAM, EPO, F2,
FABP5, FAS, FBXL2, FBXO15, FES, FGG, FH, FOS, FOXP3, FPR2, GAL, GALE, GAN, GHDC, GLA, GPI, GPR32, GPX1, GPX2, GRPR, GSR, HBA1, HDAC2, HDC, HEBP1,
HEXA, HGF, HIF1A, HMGB1, HMOX1, HP, HPGDS, HPN, ICAM1, ICAM3, ICMT, IL10, IL11, IL13, IL17A, IL17C, IL17F, IL18, IL33, IL6, INHA, INPP5D, INS, INSIG1, INSIG2,
IRAK4, KIT, KL, KY, LBP, LCAT, LCN2, LCT, LPA, LPO, LTA, LTB, LTB4R, LTB4R2, LY96, LYN, MAK, MAL, MAP2K1, MARCO, MARS1, MBP, MCC, MIF, MIP,
MMP2, MMP9, MPG, MPO, MSTN, MTHFD1, MTOR, MTTP, MUC1, MYD88, NEB, NFE2, NFE2L2, NFKBIA, NLRP3, NODAL, NOS2, NOX1, NOX4, NPC1, NPC2, NPS, NQO1, NR1H2, NR1H3,
OCRL, OMP, P2RY12, PAH, PAM, PGD, PGF, PIK3CB, PIK3CD, PIK3CG, PINK1, PIP, PLA2G4A, PLA2G5, PLD1, PLEKHN1, PLTP, POLE, POLL, POMC, PPARA, PRDX1, PRKN, PROZ, PTEN,
PTGER1, PTGER2, PTGER3, PTGES, PTGS1, PTGS2, PTH, RAB14, RAG2, RB1, RELA, RFT1, RHO, SARS1, SCD, SCGB1A1, SCT, SGMS1, SIRT1, SKP1, SLC25A13, SMPD1, SOD1, SOD3, SOX2,
SPHK1, SPN, SPR, SRC, SRL, STAR, STAT1, STAT3, TAT, TERT, TG, TGFA, TGFB1, TGM2, TLR1, TLR2, TLR4, TLR6, TLR9, TNF, TNFRSF18, TNFRSF1A, TP53, TRPA1, TST,
TTF1, TTPA, UBC, UCP1, VAPA, VIT, VPS35, WNT5A
